Organism: Homo sapiens
Source: miEAA, miRTarBase mature

microRNAs (1):
- hsa-miR-335-5p

microRNA set: CD33
